# prolidase deficiency

Organism: Homo sapiens
Source: Alliance of Genome Resources disease annotations
Evidence codes: IAGP association of genotype and phenotype

An amino acid metabolic disorder characterized by massive imidodipeptiduria, chronic and slowly healing ulcerations, recurrent infections, dysmorphic facial features, variable cognitive impairment, splenomegaly, and lack of or reduced prolidase activity that has material basis in homozygous or compound heterozygous mutation in the PEPD gene on chromosome 19q13.11.

Associated genes (1):
- PEPD (peptidase D): implicated, IAGP

Identifier: DOID:0111540
Synonyms: hyperimidodipeptiduria; hyperimidodipeptidurias; imidodipeptidase deficiency; peptidase deficiency; prolidase deficiencies
Parent terms: is a autosomal recessive disease; is a Skin Abnormalities; is a Genetic Skin Diseases; is a Multiple Abnormalities; is a amino acid metabolic disorder
